Organism: Homo sapiens
Source: Harmonizome
Chemical-gene interactions curated from literature

19-oxo-11-deoxycorticosterone acetate: EDNRA, MAPK1, MAPK3, NOS3, PPP1R12A
(4-chloro-2-((2-methyl-5-(propylsulfonyl)phenyl)ethynyl)phenoxy)acetic acid: PTGDR2
tris(chloroethyl)phosphate: AR, CAMK2B, ESR1, GAP43, NEFH, TP53
ethyl 8-oxo-8H-acenaphtho(1,2-b)pyrrole-9-carboxylate: AKT1, FGF2, FGFR1, FLT1, MAPK1, MAPK3
nociceptin (1-13) amide: CALCA, LHB, OPRL1, PNOC
2-trans-4-trans-decadienal: AKR1A1, ALDH1A1, ALDH2, ALDH3A2, IL1B, TNF
N-ethyl-3-toluamide: CYP2A6, CYP2C19, CYP3A4, CYP3A5
4-benzoylbenzoic acid: AKR1C1, AKR1C2, AKR1C3
n-butoxyacetic acid: CRAT, LDHC
malonic acid: CASP3, CASP9, HIF1A, SLC25A10
  An alpha,omega-dicarboxylic acid in which the two carboxy groups are separated by a single methylene group. (Chemical Entities of Biological Interest Ontology, CHEBI_30794)
Coenzyme A: ACOT8
  A thiol comprising a panthothenate unit in phosphoric anhydride linkage with a 3',5'-adenosine diphosphate unit; and an aminoethanethiol unit. (Chemical Entities of Biological Interest Ontology, CHEBI_15346)
2-(3-mercaptopropyl)pentanedioic acid: FOLH1B
2-(acetyloxy)benzoic acid 6-(nitrooxymethyl)-2-phenylmethyl ester: CASP3, CTNNB1, TCF4
muconic acid: CYP2E1, EPHX1, GSTM1
  A hexadienedioic acid with unsaturation at positions 2 and 4. (Chemical Entities of Biological Interest Ontology, CHEBI_38407)
decanoic acid: ADH5, CLDN1, PPARG, UGT1A3
4,4'-(carbonylbis(imino-3,1-phenylenecarbonylimino-3,1-(4-methylphenylene)carbonylimino))bis(1,3-xylene-alpha,alpha'-diphosphonic acid): CXCL8, P2RY11
Quisqualic Acid: GRIA4, GRM5
  An alpha-amino acid that has formula C5H7N3O5. (Chemical Entities of Biological Interest Ontology, CHEBI_8734)
3,4-dihydroxymandelic acid: COMT, SLC22A8
  A catechol that is the 3,4-dihydroxy derivative of mandelic acid; a metabolite of L-dopa. (Chemical Entities of Biological Interest Ontology, CHEBI_27637)
tocotrienol, alpha: GSTM1, NCOR1, NR1I2
citraconic acid: HCAR2
  A dicarboxylic acid consisting of maleic acid having a methyl substituent at the 2-position. (Chemical Entities of Biological Interest Ontology, CHEBI_17626)
3-ketolithocholic acid: NR1I2, VDR
clozapine N-oxide: HTR2A
N-(1-ethylpropyl)-(3-methoxy-5-(2-methoxy-4-trifluoromethoxyphenyl)-6-methyl-pyrazin-2-yl)amine: CRHR1
p38alpha inhibitor CMPD1: MAPK1, MAPK3
lignoceric acid: EDN1
  A C24 straight-chain saturated fatty acid. (Chemical Entities of Biological Interest Ontology, CHEBI_28866)
alpha-phenyl-1-(2-phenylethyl)-4-piperidinemethanol: HTR2A
2,6-di-tert-butyl-4-hydroperoxy-4-methyl-2,5-cyclohexadienone: MAPK1, NRAS
alpha-methylepinine: GFAP
Adenosine Diphosphate Ribose: ADPRH, ADPRS, TRPM2
ethyl 4-(4-((2-hydroxy-3-(4-hydroxy-3-((methylsulfonyl)amino)phenoxy)propyl)amino)cyclohexyl)benzoate: DRD2

Collection: CTD Gene-Chemical Interactions
